GO term: G protein-coupled purinergic nucleotide receptor signaling pathway
Species: Macaca mulatta
Database: Gene Ontology annotations
Description: A G protein-coupled receptor signaling pathway initiated by an extracellular purine nucleotide binding to its receptor, and ending with the regulation of a downstream cellular process.
Identifier: GO:0035589
Synonyms: G-protein coupled purinergic nucleotide receptor signaling pathway; G-protein coupled purinergic nucleotide receptor signalling pathway; P2Y receptor signaling pathway
Parent terms: is a purinergic nucleotide receptor signaling pathway
Aspect: biological process
Evidence codes: IEA electronic annotation

Genes annotated directly: involved in, IEA (13):
GPR34 P2RY6 GPR171 P2RY13 P2RY14 P2RY4 GPR87 PTAFR P2RY1 P2RY12 P2RY2 PPAN P2RY8
